Set: BCAT1
Species: Homo sapiens
Database: Harmonizome dataset Pathway Commons Protein-Protein Interactions
Description: branched chain amino-acid transaminase 1, cytosolic. This gene encodes the cytosolic form of the enzyme branched-chain amino acid transaminase. This enzyme catalyzes the reversible transamination of branched-chain alpha-keto acids to branched-chain L-amino acids essential for cell growth. Two different clinical disorders have been attributed to a defect of branched-chain amino acid transamination: hypervalinemia and hyperleucine-isoleucinemia. As there is also a gene encoding a mitochondrial form of this enzyme, mutations in either gene may contribute to these disorders. Alternatively spliced transcript variants have been described. [provided by RefSeq, May 2010] (NCBI Entrez Gene Database, 586)
Link: http://www.ncbi.nlm.nih.gov/gene/586
Set type: interacting protein
Association: protein-protein associations from low-throughput or high-throughput protein-protein interaction data
Measurement: association by data aggregation

Genes (12):
- PRMT6 (protein arginine methyltransferase 6)
- PUS1 (pseudouridine synthase 1)
- AGL (amylo-alpha-1,6-glucosidase and 4-alpha-glucanotransferase)
- GTF2F1 (general transcription factor IIF subunit 1)
- UBC (ubiquitin C)
- DUS3L (dihydrouridine synthase 3 like)
- SERPINE2 (serpin family E member 2)
- NRF1 (nuclear respiratory factor 1)
- SMAD5 (SMAD family member 5)
- SNF8 (SNF8 subunit of ESCRT-II)
- PSAP (prosaposin)
- KDM1A (lysine demethylase 1A)
